Gene list: cdc37
Species: Homo sapiens
Database: Harmonizome dataset GeneRIF Biological Term Annotations
Description: cell division cycle 37. The protein encoded by this gene is highly similar to Cdc 37, a cell division cycle control protein of Sacchromyces cerevisiae. This protein is a molecular chaperone with specific function in cell signal transduction. It has been shown to form complex with Hsp90 and a variety of protein kinases including CDK4, CDK6, SRC, RAF-1, MOK, as well as eIF2 alpha kinases. It is thought to play a critical role in directing Hsp90 to its target kinases. [provided by RefSeq, Jul 2008] (NCBI Entrez Gene Database, 11140)
Set type: biological term
Association: gene-biological term associations from literature-supported statements describing functions of genes
Measurement: association by literature curation

Genes (21):
CCND1 CDC37 CDC37L1 CDK4 CHEK1 CHUK CSNK2A1 HSP90AA1 HSP90AA2P HSP90AB1 IKBKB JAK1 JAK2 KIT MAPK7 MAPT NEWENTRY PINK1 PRKCB STK11 VAV3
